# lung neoplasms; neoplasm of lung

Organism: Homo sapiens
Source: Harmonizome dataset GAD Gene-Disease Associations
Set type: disease
Association: gene-disease associations curated from genetic association studies
Measurement: genetic association by data aggregation from genome-wide association and other genetic association studies

disease cluster belonging to disease group cancer (Genetic Association Database)

Genes (21):
- EPHX1 (epoxide hydrolase 1)
- XPC (XPC complex subunit, DNA damage recognition and repair factor)
- CASP5 (caspase 5)
- CYP2A6 (cytochrome P450 family 2 subfamily A member 6)
- CYP1B1 (cytochrome P450 family 1 subfamily B member 1)
- ERCC2 (ERCC excision repair 2, TFIIH core complex helicase subunit)
- GSTM3 (glutathione S-transferase mu 3)
- GSTM1 (glutathione S-transferase mu 1)
- GSTP1 (glutathione S-transferase pi 1)
- NQO1 (NAD(P)H quinone dehydrogenase 1)
- ADRB2 (adrenoceptor beta 2)
- XPA (XPA, DNA damage recognition and repair factor)
- GSTA1 (glutathione S-transferase alpha 1)
- XRCC1 (X-ray repair cross complementing 1)
- XK (X-linked Kx blood group antigen, Kell and VPS13A binding protein)
- CYP1A1 (cytochrome P450 family 1 subfamily A member 1)
- ERCC1 (ERCC excision repair 1, endonuclease non-catalytic subunit)
- GSTT1 (glutathione S-transferase theta 1)
- MTHFR (methylenetetrahydrofolate reductase)
- TP53 (tumor protein p53)
- NAT2 (N-acetyltransferase 2)
